Organism: Homo sapiens
Source: DGIdb

Targets (4):
- KLK14 (kallikrein related peptidase 14): inhibitor; GuideToPharmacology
- KLK5 (kallikrein related peptidase 5): inhibitor; GuideToPharmacology
- KLK7 (kallikrein related peptidase 7): inhibitor; GuideToPharmacology
- ST14 (ST14 transmembrane serine protease matriptase): inhibitor; GuideToPharmacology

Compound: COMPOUND 4D [PMID: 25489658]
